Organism: Homo sapiens
Source: Harmonizome dataset Pathway Commons Protein-Protein Interactions
Set type: interacting protein
Association: protein-protein associations from low-throughput or high-throughput protein-protein interaction data
Measurement: association by data aggregation

Genes (1695):
ABCE1, ABL1, ABR, ACLY, ACOT8, ACSL4, ACSL5, ACTA1, ACTA2, ACTB, ACTC1, ACTG1, ACTL6A, ACTR1A, ACTR1B, ADH5, ADIPOR1, ADNP, ADRM1, AFAP1, AFG3L2, AGBL2, AGK, AGO1, AGO2,
AGT, AHCYL1, AHCYL2, AHNAK, AIFM1, AIFM2, AIMP1, AIMP2, AKAP12, AKAP8, AKAP8L, ALDH8A1, ALG1, ALYREF, AMOT, ANAPC10, ANG, ANK2, ANKRD2, ANTKMT, ANXA2, ANXA3, ANXA7, AP1G1, AP1G2,
AP2M1, AP3B1, AP3M1, APEX1, API5, APOH, APTX, AR, ARCN1, ARHGEF10, ARHGEF17, ARID1A, ARID3A, ARIH2, ARL1, ARL3, ARL8B, ARRB1, ASF1A, ASH2L, ASPH, ASPM, ATAD3A, ATAD3B, ATF3,
ATM, ATP1A1, ATP2A2, ATP5F1A, ATP5F1C, ATP5MF, ATP5MK, ATP5PB, ATP5PO, ATR, ATRX, ATXN10, AUH, AURKA, AURKB, AXIN1, BABAM2, BACH1, BAG2, BAG6, BAIAP2L1, BAK1, BANP, BARD1, BAX,
BCAS2, BCL2, BCL2L1, BCL2L2-PABPN1, BCL3, BCL7C, BCLAF1, BCR, BDNF, BET1, BHLHE40, BID, BIRC3, BLM, BMI1, BMP1, BMX, BNIP3L, BOP1, BRCA1, BRCA2, BRCC3, BRD7, BRD8, BRF1,
BSG, BTBD2, BTK, BTRC, BUB3, BUD23, BUD31, C10orf90, C11orf58, C19orf53, C1orf35, C1QBP, CABIN1, CABLES1, CABLES2, CACYBP, CAD, CALM1, CALML5, CAMK2D, CAMK2G, CAMSAP3, CANX, CAPN1, CAPRIN1,
CARM1, CASP8, CAVIN1, CAVIN3, CBFB, CBL, CCAR1, CCDC106, CCDC59, CCDC8, CCDC85C, CCDC88C, CCL18, CCNA2, CCNE1, CCNG1, CCNH, CCT2, CCT3, CCT4, CCT5, CCT6A, CCT7, CCT8, CD2BP2,
CD40LG, CDC14A, CDC14B, CDC23, CDC25C, CDC27, CDC42, CDC42EP1, CDC5L, CDIPT, CDK1, CDK2, CDK4, CDK5, CDK7, CDK8, CDK9, CDKN1A, CDKN2A, CDKN2C, CDYL, CEBPB, CEBPZ, CELF1, CELF2,
CEP55, CEPT1, CFL1, CFLAR, CHAF1A, CHCHD1, CHCHD3, CHD3, CHD4, CHD8, CHEK1, CHEK2, CHERP, CHTF18, CHUK, CILK1, CIRBP, CKAP4, CKAP5, CLASP1, CLK3, CLN6, CLPP, CLPX, CNOT12,
CNP, COA5, COL17A1, COL1A1, COLGALT1, COP1, COPA, COPB1, COPE, COPG2, COPRS, COPS2, COPS3, COPS4, COPS5, COPS6, COPS7A, COPS8, COQ8A, COX17, COX5B, COX6C, COXFA4, CPNE7, CPSF1,
CPSF2, CPSF6, CPSF7, CPT1A, CR2, CREB1, CREBBP, CREBZF, CRTAP, CRTC2, CRYAB, CRYBG1, CS, CSDE1, CSE1L, CSNK1A1, CSNK1D, CSNK1E, CSNK1G1, CSNK1G2, CSNK1G3, CSNK2A1, CSNK2A2, CSNK2B, CSTF1,
CSTF2, CSTF3, CTBP1, CTNND1, CTPS1, CTPS2, CUL1, CUL2, CUL4A, CUL4B, CUL7, CUL9, CXXC1, CYB5R3, CYC1, CYFIP1, CYFIP2, CYLD, DAB2IP, DAP3, DAPK1, DAPK3, DARS1, DARS2, DAXX,
DAZAP1, DBR1, DCAF1, DCAF7, DDB1, DDOST, DDX1, DDX17, DDX18, DDX21, DDX23, DDX24, DDX3X, DDX46, DDX47, DDX5, DDX50, DDX54, DDX56, DDX6, DES, DGCR8, DHCR24, DHFR, DHX15,
DHX16, DHX38, DHX9, DIAPH1, DIS3, DKC1, DLEU1, DMTF1, DMWD, DNAJA1, DNAJA2, DNAJA3, DNAJA4, DNAJB1, DNAJB11, DNAJB12, DNAJB6, DNAJC7, DNAJC9, DNMT1, DOCK7, DPH1, DPM1, DPM3, DROSHA,
DTL, DUSP26, DUT, DVL2, DYNC1I1, DYNLL2, DYRK1A, DYRK2, E2F1, E4F1, EBNA1BP2, ECD, ECPAS, ECSIT, ECT2, EEF1A1, EEF1E1, EEF1G, EEF2, EFEMP2, EFTUD2, EGR1, EHHADH, EHMT1, EHMT2,
EIF2AK2, EIF2S2, EIF3A, EIF3B, EIF3C, EIF3D, EIF3E, EIF3F, EIF3G, EIF3H, EIF3I, EIF3K, EIF3L, EIF3M, EIF4B, EIF4E2, EIF4G1, EIF4H, ELAVL1, ELL, ELOC, EMD, EMG1, ENAH, EP300,
EP400, EPHA3, EPRS1, ERBB4, ERBIN, ERC1, ERCC2, ERCC3, ERCC6, ERCC8, ERH, ERP44, ESR1, ESS2, ESYT2, ETHE1, ETS1, ETS2, ETV3, EWSR1, EXOSC4, EXOSC5, EXOSC7, EXOSC8, FAF2,
FAM120A, FANCI, FAR1, FARSA, FASTKD2, FAU, FBL, FBXO11, FBXO21, FBXO4, FBXO42, FBXO45, FBXW8, FCAMR, FGFBP1, FHL2, FIP1L1, FIS1, FKBP3, FKBP5, FKBP8, FLNA, FLYWCH1, FMR1, FN1,
FOSL1, FOXK1, FOXK2, FOXO3, FOXP1, FTH1, FUBP1, FUBP3, FUS, FXR1, FXYD6, G3BP1, G3BP2, GADD45A, GANAB, GAPDH, GAR1, GATAD2A, GCDH, GCN1, GEMIN5, GFAP, GFI1, GIGYF2, GIPC1,
GLUD1, GNL3, GNL3L, GPATCH8, GPN1, GPN3, GPS1, GPS2, GPX2, GPX4, GRB2, GRK5, GRWD1, GSK3B, GSTM4, GSTP1, GTF2A1, GTF2A2, GTF2H1, GTF2H4, GTF2I, GTF3C1, GTF3C3, GTF3C4, GTF3C5,
GTF3C6, GTPBP10, GTPBP4, GTSE1, GUSBP1, GVINP1, GYS1, H1-0, H1-1, H1-10, H1-2, H1-3, H1-4, H1-5, H1-6, H2AC19, H2AX, H2BC3, H4C6, HABP4, HACD3, HADHA, HAX1, HDAC1, HDAC2,
HDAC3, HDAC5, HDAC8, HDAC9, HDLBP, HEATR1, HECTD1, HECTD3, HECW1, HECW2, HELLS, HERC2, HEXIM1, HEY1, HIF1A, HIGD1A, HIKESHI, HINFP, HIPK1, HIPK2, HIPK3, HIRA, HK1, HMGA1, HMGA2,
HMGB1, HMGB2, HMMR, HNF4A, HNRNPA0, HNRNPA1, HNRNPA2B1, HNRNPA3, HNRNPAB, HNRNPC, HNRNPD, HNRNPDL, HNRNPF, HNRNPH1, HNRNPH3, HNRNPK, HNRNPL, HNRNPM, HNRNPR, HNRNPU, HNRNPUL1, HNRNPUL2, HOXA9, HOXB9, HOXC8,
HOXC9, HPCA, HPSE, HRAS, HSD17B12, HSD17B4, HSP90AA1, HSP90AB1, HSPA1B, HSPA1L, HSPA2, HSPA4, HSPA4L, HSPA5, HSPA8, HSPA9, HSPB1, HSPBP1, HSPD1, HSPH1, HTATSF1, HTT, HUWE1, HYOU1, IARS1,
IDH3B, IER3IP1, IFI16, IFIH1, IGBP1, IGF1R, IGF2BP1, IGF2BP3, IGHA1, IGKC, IKBKB, ILF2, ILF3, IMMT, IMPDH2, ING1, ING2, ING4, ING5, IP6K2, IPO5, IPO7, IQGAP1, IQGAP3, IRS4,
ITCH, ITPK1, ITPKC, IVNS1ABP, IWS1, JMJD6, JMY, KANSL1, KARS1, KAT2A, KAT2B, KAT5, KAT6A, KAT7, KAT8, KCTD12, KCTD6, KDELR2, KDM1A, KDM4A, KDM4D, KEAP1, KHDRBS1, KHSRP, KIAA0087,
KIAA0930, KIF2A, KLF16, KLF4, KLF6, KMT2A, KMT2C, KMT2E, KMT5A, KPNA1, KPNA2, KPNA4, KPNB1, L3MBTL1, LAD1, LAGE3, LAMA4, LANCL2, LARP1, LARP4, LARS1, LAS1L, LBR, LDHA, LDHAL6A,
LDHB, LENG1, LETM1, LGALS1, LIG3, LMNA, LONRF2, LRPPRC, LRRC1, LRRC47, LRRC59, LRRK2, LSM14A, LSM2, LSM3, LSM6, LSM7, LUC7L2, LY6G5B, LYN, LYPLAL1, LZTR1, MAD2L1, MAD2L1BP, MAFK,
MAGEA2, MAGEB18, MAGEC2, MAGED1, MAGED2, MAIP1, MAP1B, MAP3K1, MAP4, MAP7D2, MAP9, MAPK1, MAPK10, MAPK11, MAPK12, MAPK13, MAPK14, MAPK3, MAPK7, MAPK8, MAPK9, MAPKAPK2, MAPKAPK5, MARCKS, MARK2,
MARS1, MAT2A, MATR3, MAX, MAZ, MBD3, MCL1, MCM3, MCM4, MCM5, MCM7, MDC1, MDH1, MDM2, MDM4, MED1, MED17, MED21, MED30, MED8, MEN1, MFAP4, MGME1, MICOS13, MIF,
MKI67, MKRN1, MLF2, MMP16, MMS19, MNAT1, MNDA, MOGS, MPDZ, MPHOSPH6, MPHOSPH9, MRE11, MRM1, MRM3, MRPL11, MRPL24, MRPL38, MRPL39, MRPL41, MRPL53, MRPS11, MRPS14, MRPS18B, MRPS18C, MRPS2,
MRPS22, MRPS23, MRPS25, MRPS27, MRPS28, MRPS31, MRPS34, MRPS35, MRPS5, MRPS7, MRPS9, MSANTD4, MSH2, MSH5, MSH6, MSL2, MSX1, MT1A, MTA1, MTA2, MTDH, MTHFD1, MTHFD2, MTHFSD, MTOR,
MTREX, MUC1, MUL1, MVP, MYBBP1A, MYC, MYCBP2, MYH10, MYL1, MYL12A, MYL6, MYL9, MYO1B, MYO1C, MYO1D, MYO6, MZT2B, NAA38, NABP2, NACA, NAE1, NAF1, NAP1L1, NAT1, NAT10,
NCLN, NCOA1, NCOA2, NCOA3, NCOA6, NCOR1, NDN, NDUFA8, NDUFAF3, NDUFB4, NDUFS2, NEDD8, NEFM, NELFB, NELFE, NET1, NEURL4, NFKB1, NFKBIA, NFYA, NFYB, NGFR, NHP2, NLK, NMT1,
NMT2, NOA1, NOC2L, NOC3L, NOL3, NOMO2, NONO, NOP10, NOP14, NOP53, NOTCH4, NPM1, NPRL3, NQO1, NQO2, NR0B2, NR3C1, NR4A1, NRDC, NSUN2, NT5C2, NTHL1, NTPCR, NUAK1, NUB1,
NUCLEOLIN, NUDT16L1, NUDT21, NUMB, NUP107, NUP133, NUP153, NUP155, NUP160, NUP188, NUP205, NUP50, NUP93, NUSAP1, OBSL1, OLA1, OPA1, OSBPL10, OSBPL8, OSBPL9, OSGEP, OTUB1, OTUD1, OTUD5, P3H1,
PA2G4, PABIR2, PABPC1, PABPC4, PABPN1, PADI4, PAFAH1B3, PAGR1, PALS1, PAN2, PARD3, PARK7, PARP1, PATZ1, PAXIP1, PBK, PCBP1, PCBP2, PCDHA4, PCMT1, PCNA, PDCD5, PDCD6, PDCD7, PDLIM7,
PELO, PER2, PES1, PFKP, PGAM5, PGM3, PGRMC1, PHB1, PHB2, PHF1, PHF20, PHKA2, PHKB, PHKG2, PHLDB2, PHLPP1, PHLPP2, PI4KA, PIAS1, PIAS2, PIAS4, PIN1, PIWIL1, PKLR, PKM,
PKN2, PKP3, PLAGL1, PLEC, PLK1, PLK3, PLOD3, PLS3, PML, PNO1, PNP, PNPLA6, POLA1, POLD1, POLD3, POLDIP2, POLDIP3, POLE, POLR1A, POLR1B, POLR1C, POLR1G, POLR2A, POLR2B, POLR2C,
POLR2D, POLR2E, POLR2G, POLR2H, POLR2I, POLR3C, PPA1, PPARGC1A, PPFIBP1, PPIB, PPIF, PPIG, PPIL1, PPIL4, PPM1D, PPM1G, PPP1CA, PPP1CC, PPP1R10, PPP1R13B, PPP1R13L, PPP1R9A, PPP1R9B, PPP2CA, PPP2CB,
PPP2R1A, PPP2R2A, PPP2R2B, PPP2R5C, PPP2R5E, PPP3CA, PPP3R1, PPP4C, PPP6C, PPP6R3, PRAM1, PRC1, PRDM2, PRIM1, PRKAA1, PRKAA2, PRKAB1, PRKAB2, PRKACA, PRKAG1, PRKCA, PRKCB, PRKCD, PRKCE, PRKCG,
PRKCH, PRKCQ, PRKD1, PRKDC, PRKRA, PRMT1, PRMT3, PRMT5, PRP4K, PRPF19, PRPF3, PRPF31, PRPF4, PRPF6, PRPF8, PRRC2A, PRRC2C, PSMB3, PSMC1, PSMC2, PSMC3, PSMC5, PSMC6, PSMD1, PSMD10,
PSMD11, PSMD2, PSMD3, PSMD4, PSMD5, PSMD6, PSME3, PSPC1, PTBP1, PTBP3, PTCD3, PTEN, PTGS2, PTK2, PTTG1, PTTG1IP, PUF60, PYCR1, PYCR3, PYGB, QARS, QPCTL, RAB10, RAB1A, RAB1B,
RAB23, RAB4A, RAB7A, RAB8B, RABAC1, RABGAP1, RABL6, RAC3, RACK1, RAD23A, RAD50, RAD51, RAD51AP1, RAE1, RAN, RANBP2, RANBP9, RAP1B, RARA, RARS1, RARS2, RASGRF1, RASSF1, RAVER1, RB1,
RB1CC1, RBBP4, RBBP5, RBBP6, RBBP7, RBFOX2, RBM14, RBM15, RBM19, RBM26, RBM27, RBM3, RBM39, RBM42, RBMS2, RBMX, RBPJ, RBX1, RCBTB1, RCC1, RCHY1, RCN1, RCN2, RDH13, RECQL,
RER1, RFC1, RFC2, RFC3, RFC4, RFC5, RFFL, RFWD3, RHBDD2, RIF1, RING1, RNF128, RNF130, RNF2, RNF20, RNF34, RNF38, RNF39, RNF40, RNF43, RNPC3, RO60, RPA1, RPL10A, RPL10L,
RPL11, RPL12, RPL13, RPL14, RPL15, RPL17, RPL18, RPL18A, RPL19, RPL21, RPL22, RPL22L1, RPL23, RPL23A, RPL24, RPL26, RPL26L1, RPL27, RPL27A, RPL29, RPL3, RPL30, RPL31, RPL32, RPL35,
RPL35A, RPL36A, RPL37A, RPL38, RPL4, RPL5, RPL6, RPL7, RPL7A, RPL8, RPLP0, RPLP1, RPLP2, RPN1, RPN2, RPP38, RPRD1A, RPS10, RPS11, RPS12, RPS13, RPS14, RPS15, RPS15A, RPS16,
RPS17, RPS18, RPS19, RPS19BP1, RPS2, RPS20, RPS23, RPS24, RPS25, RPS26, RPS27, RPS27A, RPS27L, RPS28, RPS29, RPS3, RPS3A, RPS4X, RPS4Y1, RPS5, RPS6, RPS7, RPS8, RPS9, RRM2,
RRM2B, RRP12, RRP1B, RRP8, RSL1D1, RTCB, RTRAF, RUNX1, RUNX2, RUVBL1, RUVBL2, RYBP, RYK, S100A1, S100A10, S100A11, S100A2, S100A4, S100A6, S100A8, S100B, SACK1D, SAE1, SAFB, SAFB2,
SAMHD1, SARS2, SART1, SAT1, SCAMP1, SCO2, SCRIB, SDF2L1, SDF4, SDHA, SEC16A, SEC22B, SEC24B, SEC61A1, SEC61B, SENP3, SEPTIN2, SEPTIN7, SEPTIN9, SERBP1, SERPINB9, SERPINE1, SERPINH1, SET, SETD1A,
SETD2, SETD7, SF3A1, SF3A2, SF3A3, SF3B1, SF3B2, SF3B3, SF3B4, SF3B5, SFN, SFPQ, SFXN1, SGPL1, SH3BP4, SHISA5, SHMT2, SHQ1, SIK1, SIN3A, SIN3B, SIPA1L1, SIRT1, SIRT7, SIVA1,
SKA3, SKI, SKP1, SKP2, SLC16A1, SLC1A3, SLC1A5, SLC25A1, SLC25A10, SLC25A11, SLC25A12, SLC25A13, SLC25A19, SLC25A21, SLC25A22, SLC25A3, SLC25A33, SLC25A4, SLC25A5, SLC25A6, SLC2A1, SLC2A12, SLC39A7, SLC3A2, SLC7A5,
SLFN5, SLIRP, SMAD1, SMAD2, SMAD3, SMAD7, SMAP1, SMARCA4, SMARCA5, SMARCAL1, SMARCB1, SMARCC1, SMARCD1, SMARCD2, SMC3, SMC4, SMG1, SMG5, SMG7, SMN2, SMTN, SMURF1, SMYD2, SNAI1, SNAI2,
SNAP29, SND1, SNRNP200, SNRNP27, SNRNP35, SNRNP40, SNRNP70, SNRPA, SNRPA1, SNRPB2, SNRPD1, SNRPD2, SNRPD3, SNRPE, SNRPF, SNRPN, SNW1, SNX3, SOCS1, SORT1, SOX15, SOX4, SP1, SP3, SPATS2L,
SPRYD3, SPSB1, SPTLC1, SQSTM1, SREBF1, SREBF2, SREK1, SRI, SRP14, SRP19, SRP9, SRPK1, SRPRB, SRRM2, SRSF1, SRSF11, SRSF2, SRSF3, SRSF4, SRSF5, SRSF6, SRSF7, SSBP1, SSR1, SSR3,
SSR4, SSRP1, SSTR3, SSX2IP, STAT1, STAT2, STAT3, STAT6, STIP1, STK11, STK17A, STK4, STRA13, STRAP, STT3A, STUB1, STX5, SUB1, SULT1E1, SUMO1, SUMO2, SUMO3, SUPT3H, SUPT5H, SUPT6H,
SUPT7L, SUV39H1, SYCP3, SYNCRIP, SYNE1, SYVN1, TADA1, TADA2A, TADA3, TAF1, TAF10, TAF15, TAF1A, TAF1B, TAF1C, TAF5, TAF5L, TAF6, TAF9, TAF9B, TARBP1, TARDBP, TARS2, TBC1D4, TBP,
TCEAL1, TCEAL2, TCEAL4, TCF12, TCOF1, TCP1, TDG, TDRD12, TDRD5, TEC, TECR, TEP1, TERF2, TF, TFAM, TFAP2A, TFAP2C, TFAP4, TFB2M, TFCP2, TFDP1, TFRC, THAP12, THAP8, THOC1,
THOC2, THRAP3, THRB, TIA1, TIAL1, TIMM13, TIMM23, TIMM44, TIMM50, TIMMDC1, TK1, TKT, TMED10, TMED9, TMEM109, TMEM214, TMEM33, TMPO, TMSB4X, TNFAIP3, TNK2, TNPO1, TNPO2, TNPO3, TNRC6C,
TOE1, TOMM22, TOMM70, TOP1, TOP2A, TOP2B, TOP3A, TOPBP1, TOPORS, TOR1AIP1, TOR1AIP2, TOX4, TP53BP1, TP53BP2, TP53INP1, TP53RK, TP53TG1, TP63, TP73, TPT1, TRA2A, TRA2B, TRAF1, TRAF6, TRAFD1,
TRAP1, TRAPPC11, TRIAP1, TRIM21, TRIM24, TRIM25, TRIM27, TRIM28, TRIM29, TRIM33, TRIM39, TRIM59, TRIM8, TRIP11, TRIP12, TRMT10C, TRMT11, TRMT112, TRMT6, TRMT61A, TRRAP, TSC22D1, TSG101, TSLIG3B, TSN,
TSPAN10, TSPYL4, TSR2, TTC5, TTK, TTLL5, TUBA1A, TUBA1B, TUBA1C, TUBA4A, TUBB, TUBB2A, TUBB2B, TUBB3, TUBB4A, TUBB4B, TUBB6, TUBG1, TUFM, TWIST1, TWIST2, TWNK, TXN, TXNIP, TXNL4A,
TXNRD1, U2AF1, U2AF2, U2SURP, UBA1, UBA3, UBA52, UBB, UBC, UBD, UBE2A, UBE2B, UBE2D1, UBE2D2, UBE2D3, UBE2H, UBE2I, UBE2J1, UBE2K, UBE2M, UBE2N, UBE2S, UBE3A, UBE3C, UBE4B,
UBN1, UBR4, UBR5, UCHL1, UFD1, UHRF2, UIMC1, UPF1, UPF2, USO1, USP1, USP10, USP11, USP12, USP28, USP29, USP39, USP4, USP42, USP7, USP9X, UTP14A, VARS1, VASP, VAT1,
VCP, VDAC1, VDR, VHL, VIM, VPS4A, VRK1, VRK2, WASF1, WASF2, WDR20, WDR33, WDR41, WDR48, WDR5, WDR6, WDR70, WDR82, WRN, WRNIP1, WT1, WWOX, XIAP, XPC, XPO1,
XPO5, XPOT, XRCC1, XRCC5, XRCC6, XRN2, YARS2, YBX1, YIPF1, YKT6, YLPM1, YME1L1, YTHDC2, YTHDF1, YTHDF3, YWHAE, YWHAG, YWHAQ, YWHAZ, YY1, ZBTB16, ZBTB2, ZBTB33, ZBTB7A, ZBTB8A,
ZC3H15, ZC3HAV1, ZCCHC10, ZCCHC8, ZHX1, ZMAT5, ZMIZ1, ZMIZ2, ZMYND11, ZNF148, ZNF24, ZNF274, ZNF385A, ZNF420, ZNF639, ZNF668, ZNF768, ZNHIT1, ZRANB2, ZWINT

Gene list: TP53
tumor protein p53. This gene encodes a tumor suppressor protein containing transcriptional activation, DNA binding, and oligomerization domains. The encoded protein responds to diverse cellular stresses to regulate expression of target genes, thereby inducing cell cycle arrest, apoptosis, senescence, DNA repair, or changes in metabolism. Mutations in this gene are associated with a variety of human cancers, including hereditary cancers such as Li-Fraumeni syndrome. Alternative splicing of this gene and the use of alternate promoters result in multiple transcript variants and isoforms. Additional isoforms have also been shown to result from the use of alternate translation initiation codons (PMIDs: 12032546, 20937277). [provided by RefSeq, Feb 2013] (NCBI Entrez Gene Database, 7157)
Link: http://www.ncbi.nlm.nih.gov/gene/7157
